Organism: Sus scrofa
Source: TISSUES (Jensen lab), experiments channel; confidence from 1 to 5 (part 2 of 3)
Aspect: BrendaTissueOBO
Further genes annotated only to more specific terms: 1688

Genes annotated directly: confidence 1, FAANG, continued:
SPRYD3 WDR26 UBR3 PDZK1IP1 PAQR9 SLC17A5 TRIM25 TFG LAMC1 SHC1 QRICH1 ZNHIT6 CDIP1 MDN1 CXXC1 SNX1 MRPL14 PAM RARS2 G6PC3 GNS ANXA4 UBE2O SYNM ZBP1
CCDC93 PPP1R8 ZBTB1 CPED1 LIMK1 VPS33A CALML4 TRIM39 FOSL2 RHBDF1 RABL3 PAEP UBXN8 JAM3 A0A287BKK9_PIG SCAMP4 EPM2AIP1 IL2RB USP47 DR1 PREB CMBL TBC1D13 ZFYVE26 MMRN2
GJA5 SYTL2 GMPR FLVCR1 COLGALT1 PRR14L NSD3 KIAA2013 P4HTM STRBP TRANK1 MPG PPARD SH2D3C KCNA3 ZNF684 TMEM126B TSTD2 SAMD3 PHF2 NSD1 DAGLB MCOLN1 DDX55 ZNHIT2
CDK8 CENPT SMPDL3B PTCD3 NQO1 STAB2 METTL25B ANKRD11 TFAM GINS2 TLR4 ETFRF1 XRCC1 DEPTOR KIF15 PIK3C2A LIG4 GTF3C5 EFEMP1 DARS2 ACRBP MDFI STAB1 COX6A2 KMT2D
RPAP1 ERCC8 EPHB6 ERAL1 THAP12 EPHA2 DSE TRMT10B ADGRL4 BTBD9 HSD17B7 DCTN4 UBA5 RNF2 PPP1R12A SOS1 PI4KB TRAPPC14 TCFL5 TRIM66 TLE3 FASTK TAF8 HLX MAPK6
INO80C UBE3C GMIP TSC22D2 FBXW7 GFI1 SNX25 ATR UBFD1 RETREG1 ARAP1 DCTN6 CMKLR1 NABP2 RAD51B LACTB2 CYB5R1 H2AC20 SH3BP5L KDM8 GNPDA2 ELOC MICU1 GOLGA4 SNAP23
TCF19 ARL15 TOR4A MLH1 ILKAP LY75 CLN8 SLAIN2 OGN UBE2G2 NCOA3 CLEC1A GREM1 NDUFV3 IL1R1 METTL6 KIF22 CYGB EPB41L4A BROX NAA60 ZNF445 DVL2 MEF2A GATC
ARL3 EIF4E3 FOXRED1 CIAPIN1 ZNHIT3 SEC24C PIK3CA EFCAB11 MED27 DCPS ZNF274 LOC100153925 TMEM203 FMO4 CTBP2 TBC1D17 TASOR2 RESF1 ANKRD13C LYSET LCN2 RELT TOX SLC35A1 A0A287B8J8_PIG
MEF2B HEATR1 FBXO39 RNF121 LAMA3 GMDS PTPN12 NEDD1 PUS1 DLG1 DDX24 STAM2 DNAJC18 GIT1 APOF-2 S100A6 TFPI2 HEATR5B HM13 PANK2 KIDINS220 TMX2 MCAM HSPBAP1 JAM2
FAR2 LYSMD4 TRAFD1 DIS3 PGRMC2 FDPS CEP290 MCCC2 HPS3 CKAP5 DPY19L4 LOC100622780 SAT2 DDX10 ZNF770 ADSL JADE1 MRPS18B PSMC2 ZPR1 BLM FADS2 PGM2 RAD9A I3LFU3_PIG
HACL2 WSB2 NAA16 KIF2A NRF1 EDNRA AQR PAM16 C4orf33 SSH3 ALDH18A1 ADM GAS2L1 AP5M1 GPR137 CBX5 TAF1A EMC3 SCCPDH DTNBP1 SEC22C TEPSIN PIKFYVE NFKBIE CRADD
UCHL3 RCN1 HEXIM1 RUFY2 DNTTIP2 LIN54 PTGR2 BCS1L EXOC7 OSER1 CHD7 FUBP3 NAB1 IFNAR2 ATP1A1 ZDHHC7 PRCC C1H15orf61 ISG12(A) EIF5 FTSJ3 KYNU TARDBP BRD3 SH2D6
TUBGCP3 BLOC1S4 TP53RK PYM1 PLAT RPP30 EBI3 ADAMDEC1 FAM89A INIP KCTD11 TRNAU1AP KIF20B HYCC1 DKK3 ATP13A3 ZBTB34 SELENOM PRPF40B VPS16 MTF2 WDR11 MIOX MXD1 DNAJA3
ABCD3 PDCD7 NOL9 NPNT LIMS1 WDR70 PMM1 SLC46A3 CHCHD10 ST3GAL4 CHST12 ST3GAL3 CSAD APOD SURF4 MTRF1 MIB1 UTP4 SLC35H1 THOC1 FRMD8 SART1 NFRKB SLC25A22 APPL2
PRPF39 MUTYH GGCT PMS1 SH2B1 KCTD20 TPGS2 P4HA1 AHCTF1 ZFYVE21 KMT2B DCAF6 CRAT RELCH ZNF48 SLC25A17 ITGA10 PSKH1 CASD1 DVL3 ANAPC4 ZFYVE19 VAMP3 PIGH SLC25A37
SLC41A3 VPREB1 WDR46 ATP13A1 C6orf136 SPOUT1 RBM23 MCM3AP HOOK3 CRTC3 INTS9 SLC15A3 FXR2 SETD4 POLR1B DTX4 TMUB1 GRSF1 SENP6 HSD17B11 COG5 ZNF672 SHPRH GALE FBXL20
LRP5 WBP1L ARID1B DOHH RPRD1A REXO4 PRPF18 TFRC SEPTIN11 EXOC3L4 BDH2 MDH2 YAP1 ZNF687 CDS2 GTF3C3 PPIL1 WASHC4 SMYD5 POLR3K AMIGO3 CUL3 IKZF1 RUBCNL SLC25A20
SMARCC1 NUP85 SCML4 MRPL17 TXNRD3 SLC12A9 OGDH BICRAL RBM25 XPO5 YIF1A FAM78A CCNH BICDL1 STRN3 RTL6 DUS4L TRAF5 DDX20 KANK3 PPP1R15B VPS37B KYAT3 TXNL4A HAUS2
CDKAL1 CHP1 WARS1 RALA KLHDC3 FGGY RSBN1 C6H1orf50 MISP3 SRP72 TSC2 CFI GSTM3 RB1 LRRC8C GIGYF2 COG1 MTOR CEP128 TTYH2 DDHD1 PTGES2 SORBS3 CPSF6 LRRC1
FEZ2 PDGFC EFCAB14 C14orf93 PDPR CHTF18 SCAF1 DPAGT1 LOC100156657 ISOC2 AMMECR1L CCDC88B USP36 TMCO4 STOML2 DOLPP1 RICTOR EIF2AK2 PLOD3 PLEKHA8 SPATA13 EXOC5 SMAD4 FBRS NCKAP1
CD9 TSPAN13 CCL4 LRBA CEP85L ZNF317 METRNL ADIRF ADCY7 BPNT2 GNPAT RGS18 PGAM5 PCGF6 DNAAF2 OSGEP H1-0 MSMO1 CCDC181 EFNB2 DNAJB2 MRPL13 NENF CARS1 CAMKK2
ICE2 GZMA-2 HERC3 EAF1 ACAD9 TM9SF2 SYT2 TPBG ZNF174 SLC25A4 SYTL3 PIK3R2 GBP2 ANKRD44 A0A287BAP6_PIG SEL1L GGT7 SH2D1B TESC INPP5F GARS1 SOD2 MRPL43 NLRC3 ETV6
GABBR1 ATG5 PRPF40A S100A11 TMEM254 SIDT2 HINT3 SLCO3A1 WDR89 ESCO2-2 UVRAG SS18L2 EGLN1 USP5 RFX7 PPP1R12C CCDC77 RHEX ASS1 NKIRAS2 UFM1 RPAP2 C3H16orf54 SLC43A2 HDGFL2
PINX1 GRPEL2 LLPH ESPL1 MKNK2 ATG14 HS6ST1 CMKLR2 NT5DC2 KHK TADA2A B9D2 ERI3 SPSB3 MRPL22 LGMN SDHA DDX23 MSI2 RSL24D1 TMEM106A TMEM183A CLN6 CEPT1 CPXM2
OTULIN MGME1 CCDC66 ZNF260 MYSM1 EVI2A MANEA RAB28 SKIC3 AP1G2 POGLUT2 CSNK2A1 CEBPZ GSTK1 PITPNA AGO4 CLDN5 SPRYD7 SMUG1 RASAL3 KCTD2 UQCRC2 MED9 RBL1 CAPN2
TEX264 RASIP1 UBAC2 EIF2B1 PECR GPS2 PML LOC100623742 TRAK2 SETD1A PET100 TRIM41 DUSP16 RUNX1 FAM76A NIPAL3 GGH SAP30BP SNAPC2 ANTXR1 THBD RNF26 TRIM4 CNIH4 LHFPL6
LTN1 PIAS3 COX15 ZC3H8 SNX13 WDR18 ITSN1 FAM193A ERCC4 BCAS4 NUP43 LOC110255360 DNAJB14 TGFB2 MTERF2 CCL24 ADA2 SDCBP2 TRIB1 TMEM115 MTFR1L TMEM223 DIS3L POLR2H SEPTIN10
RARA PGS1 CYRIA CYP4V2 PRKRIP1 FCHSD1 UTRN MAU2 NUP214 XPA MGARP MRTFB TBCB LOC100510975 ZFP62 AFF4 TIMCC NUP54 UBASH3B ELAC2 SIN3A ETFDH CEP95 HJURP C5orf24
TEX10 BIN1 GADD45B TNFSF14 BBS2 SCRN2 SNRNP35 ANKHD1 ADGRL2 TNFRSF9 RBM26 SUDS3 FAM167B BMPER TMEM204 PPM1D PTGER2 DPP4 ERCC6L2 PDLIM5 RGS16 SELENOS MAPKAPK5 TNPO1 TMEM205
ACKR3 PLEKHF1 TUT4 AOAH LPCAT2 SLC7A7 TIGD7 CCL22 NCAPH2 DIXDC1 TINAGL1 DBT PTGER4 HEATR6 SRF TNFRSF11A SGF29 MIOS YIPF3 GNAI1 PHRF1 SFT2D2 USB1 BATF3 STAG1
MYOF GZF1 PRKDC NICN1 SAMD4B DOT1L TXNRD1 CPNE2 CARNMT1 DENND4C BST1 PSMD3 SERINC5 CSNK1G3 TRDMT1 INTS2 CDK2 NR1D1 ITK LIAS FBLN1 HDDC2 TRIM47 EXOSC5 HYOU1
CD200 PRIM1 LOC102164650 MKKS MAP2K4 CEBPA RSC1A1 LIN7C NR4A1 CYP51A1 BMI1 KCMF1 C12orf65 FASTKD1 NUP50 JOSD1 VAC14 THAP1 MAPK9 ALAS1 KCNE3 SNX29 CD302 PXMP4 SELENON
FN1 PIGN EIF2D CIZ1 NKIRAS1 RUVBL2 ITFG2 POLDIP3 CSPP1 FCHO2 FCER1A BTBD1 SLC25A46 PLAU PAFAH2 ARL4A MAN1A2 LARP4B ZNF292 SWSAP1 DKK2 ACHE LYPLAL1 CENPW TXN2
GFER METTL23 TMEM51 LTO1 MFF GPR155 PMVK ZZEF1 FKBP15 TERF2 CEBPD POSTN CDK6 TMED7 TCF7L1 BCL7A CCK TLE4 GEMIN7 NTPCR ZCCHC9 DNMT3A PDGFD NBN CENPC
MPI PPP1R14A GPAA1 CLMP COP1 INVS METAP1 DONSON KNOP1 CDC42EP2 POLR1G RPUSD1 ANKIB1 GRK3 WIZ TTI2 TM7SF3 MEF2D TRAF3 COQ5 LRRK2 CDK17 BCL9 TTPAL COQ8A
TMF1 NPLOC4 THYN1 HBS1L C1QTNF7 LOC106504547 SLF1 CHD2 ANGPTL4 NAPEPLD UNC13D MYBBP1A CHCHD5 AK6 SCAF8 GBP1 CCHCR1 COL4A2 ALG3 RPE TMEM41A WDR73 ACVRL1 GRB10 WDR47
HPS1 SLAIN1 ATP6V1C1 CYC1 LRRC59 NIPSNAP3A ARFGEF1 MME PDE3B DNAJB11 PPP2R1B LOC100520753 TMEM127 EIF2B5 SDHAF2 RRM2B CAMLG CLEC2B GFUS ARID4B SUPV3L1 ATF1 DDX50 BLTP1 HTT
TIMELESS DCUN1D3 RAB4B KLHL9 RRAGC FCSK RBIS PYCR2 CPNE3 STK10 MRNIP KIAA0930 SZT2 CTR9 KHNYN MFSD12 CBFA2T3 SLAMF8 THOP1 CD4 SLC35A4 MTFR1 CHST15 ECE1 PAXIP1
MET TECPR1 REXO5 PGAM2 OLFML1 NUDCD2 NSUN3 RIF1 PPCS LOC100152824 STX4 GGA1 CABIN1 VARS1 MRPS27 NEK4 AIMP1 DIPK1B PINK1 HIKESHI CRIM1 BSCL2 SCARB1 SENP7 GLCE
VAMP1 GAB1 CCN1 KDM4B ADCK5 LAMA4 MCM5 LXN CKB PRPF6 SEPTIN4 FBXO30 NSFL1C PCMTD1 KDR RANGRF RNF6 PROX1 B4GALT3 HAUS3 LONP2 CRLS1 HAVCR1 C12H17orf75 MPDU1
GABPB2 ARID2 PKN2 THAP3 TNRC6A REXO2 EPRS1 WDFY3 TRUB2 TBK1 UBASH3A AK3 BORCS8 PLSCR4 FOXP1 NID1 DENND2D SSBP2 PDPK1 TMEM242 METTL18 BOLA1 CHD8 TADA2B CRAMP1
KAT7 FBXO9 CPOX UBL7 TGIF1 ASCC1 WDR24 FKBP9 NVL CDKN3 SESN3 MTPAP DHDDS CD80 PTPA CEBPG KLF3 NIT1 CCR1 MPHOSPH9 FUOM ANLN TRAP1 PI4K2A GUF1
SRGAP2 KHDRBS3 MEN1 FOXJ3 STX10 MMP11 PARPBP ABCF1 JAZF1 SUOX ENTPD6 TAX1BP3 NCK1 MGLL SLC26A6 ARL2BP RNF144B SMTN DHRS9 KIF18A A0A5G2QE41_PIG PDXK TRERF1 A0A5G2QDW9_PIG TPP2
GEMIN5 FAM117B PLPP1 ZNF526 BOD1L1 GPD2 GTF3C1 ATP6V1D SREBF1 STK38 SMYD2 PMM2 SLC25A40 GYPC LEPROTL1 C4H8orf33 SLC35D2 INTS3 MAD1L1 GLG1 TMEM150C FAM169B WDR20 CDC7 OSTM1
NDUFAF3 BTBD2 NTAQ1 MARCHF1 NRBF2 PBK LOC100523213 LSS ATXN7L3 CD200R1 ADK WHAMM CYLD TTYH3 PLEKHM1 KLF13 FCMR NBAS UBR5 NLE1 ACBD5 AGO2 TNP1 POLR2A TBC1D23
FBH1 KLHL18 ESF1 RALBP1 LYSMD3 TDRD3 PTPRB PHF21A TOX2 ARHGEF25 HOXD8 GLIPR1 IL12RB1 DPF2 XYLT1 AGK POLR1H OAS2 BAZ2A GLE1 FECH TTF1 HEMK1 GABPB1 AATF
ZBTB41 MRPL15 FOXM1 LRRC41 CCDC126 NUFIP1 CENATAC TMEM156 SPG11 CCPG1 KLHDC2 TFIP11 F1SCQ0_PIG PARVA UNK SPOPL RNF19B COMMD2 LOC106505000 DNAJB12 STARD5 SOD3 B4GALT2 SLC4A1AP ORAI1
NAALADL1 FLI1 AAAS MTR TRAF3IP2 ZNF664 WIPI2 ARHGEF40 AGFG2 ELP3 ADAM19 VPS4A FRMD6 MEIOB FRYL PAOX TM2D2 S100A4 CCDC9 BCL9L CWF19L1 PITRM1 TNRC6B APLF ABHD16A
TYW3 LUC7L BRF1 PKD2 RNF216 RECQL CNOT9 WDR3 PRR14 E4F1 TESPA1 BTBD10 MED18 COG4 CAPN15 NCOA7 PPA2 BAG4 CFAP20 PIK3C3 ATP2C1 TM9SF3 TRAPPC11 ATP9B UFSP2
ZMYND11 THAP2 RAPGEF2 CLIP4 OSBPL3 TACC3 BET1L PADI2 SKIL ABITRAM NFIB GNL1 STIM1 TRAF1 COG3 CDK18 C4H8orf76 ADORA3 ALKBH1 UNC50 CMTM8 ZNF608 KLHL24 ESCO1 CHFR
NSF SPOCK2 KIZ LRRFIP2 TSPAN4 SELENOO MPC2 GPATCH3 ESRRA SH3TC1 MED19 NSL1 ERCC2 GNL2 NUDT5 FASTKD2 SERPINI1 EMC2 RALGAPB NUP62 OCEL1 CCDC61 MTMR3 POT1 TGFBR1
TBC1D22A DPP9 ZNF789 SIRAL2 CDK7 I3LMR4_PIG VGLL4 BTRC TRMO PHACTR4 CEP20 ANXA1 SPINT2 PPIP5K2 ARFGAP3 NOC4L SGO1 EXT1 DHPS NELFA GCLM NKAPD1 MAPKAPK3 GP2 RNASEH2B
IL21R KLF4 LRIF1 CENPM R3HCC1L MRPL44 NUCB2 SPC25 TTLL5 PEX1 RAD1 CUL2 NMB RLF BRAF SH2B3 SHQ1 ARL11 SLC44A1 GATAD2A GPN1 LOC110255209 RWDD4 IQCB1 TRIM21
LRRCC1 KIAA1143 ARHGEF39 VPS41 KLHL12 ATM RAD17 ATG2A KITLG ZFYVE9 BABAM2 LOC100525350 EIF2B3 FANCE MANBA AMBRA1 ARFGAP2 CDCA4 VTI1A ZNF831 SLC71A2 COL6A3 ECM1 ABCF2 SOCS5
ENPP1 RNF220 PCCB PDGFRB DNAJC11 CRYZ PALM MOB3C CHMP4A USP20 PARP3 WDR59 TFPT CTNNA1 SETDB1 RASL11A PSME4 CDAN1 MTRR ASPM KDM4C CCDC82 CDK20 SMIM11 TSEN2
MLLT10 LACC1 LOC100516527 TRMT1 SLA2 ARMH3 MYO1F CSTF3 NCBP2 MED7 VEZT SLC38A6 NUBPL DMXL1 KATNB1 MBTD1 PRIM2 CCDC88A ERN1 NKTR NT5C3A KDM3A TBC1D1 FARSA NPL
TRIM8 DLGAP4 ANGEL2 LMF2 EDC4 DRG1 ATG10 EXOSC2 B4GAT1 MAML1 RNF7 DAP3 RER1 FEM1C CEP104 ELMOD3 CENPU BAK1 PHACTR1 MTFMT C4H1orf162 CLCN1 TAPT1 APPBP2 LOC100520491
SMAD7 DTX2 SNAPC1 SMNDC1 LOC102159834 ACAD11 SIN3B PRDM4 ZNF106 P2RX5 BAG3 MFAP3 APBA3 NR2F1 SLC33A1 STX5 YEATS4 GALNS GOSR2 PALB2 ANKRD29 CDCA2 ARFIP1 UIMC1 SOX9
PREP ZSCAN26 TRIM26 B4GALT1 UTP3 IFFO1 DTX3L CEACAM16 TATDN1 GIN1 MAN1A1 RNF122 UTP15 TMA16 REST RGMA PPIL4 CDK12 MRPS30 HSPA13 RHOBTB1 EDEM2 GRWD1 TIMM22 RACGAP1
CLINT1 TCIRG1 MMADHC CRY2 NRDE2 PPM1M KLHDC4 SDC1 BNIP1 CYB5R5 CDK14 RSF1 EEF1E1 NUDT13 GIT2 B3GNT5 MRPL4 PRKCH AGGF1 PTRH2 ARID5B HDAC3 CNOT6 ZNF507 BTG3
LMAN1 ATF6 IARS2 TIMP3 PEX6 RERG LOC100526209 SLC9A9 SPG21 TRAF6 PTDSS1 PROSER1 SCARF1 HSPH1 WDR5 ZNF148 COL14A1 SNRK PHKB GAMT RPA1 ALMS1 SRBD1 GABARAPL1 HSD17B1
BACH1 ZNF454 DCAF10 SHISA2 PARD6G TNFRSF17 TOE1 USP4 PBX3 BORA ACD IGF1 F1RY71_PIG CACFD1 RAPGEF5 GNLY COG6 DCAF1 CPSF7 ACOT7 K7GSB8_PIG GLB1L QTGAL C18orf54 TGFBRAP1
MED8 PCP4L1 ALDH3A2 PROS1 ZNF653 ZSWIM8 LGALS3 DUSP5 RGPD4 UBE3D SLC37A4 KCTD7 RPTOR MIEF1 JAKMIP1 GIMAP8 METTL17 PIGP CCDC186 NOL10 RNF25 MYB POLR3F N4BP1 IBTK
DCUN1D5 HBB CDH24 RMC1 WBP1 CD5L ARMC6 TOR1AIP1 CCDC127 NEIL3 B4GALT6 ATP6V1A ZNF143 A0A286ZMY0_PIG LAMTOR5 SESN1 GCN1 NUDT15 AREL1 STK25 ATF7 MSH2 AP1B1 LDAH NUDT16
MRPS35 DCAF12 TDG FAM217B KIF16B NCKAP5L IDNK EHBP1L1 TNS2 DMTF1 ARHGEF11 NUP35 HIPK3 MAST3 ARHGAP9 POLG GTPBP1 MYO1B LDLR NAMPT ANAPC10 ABAT FEM1B NIBAN2 DNAJB9
CUL5 ARHGAP35 HTRA1 DCAF7 I3LND9_PIG SCYL3 ZMPSTE24 OSBPL8 HSD17B8 CENPL ECD RNF214 TMEM176B DYNC1H1 CD83 PLAGL1 RRP15 ALDH16A1 NOTCH3 PPP2R5B PIP5K1A C15orf48 VRK1 BORCS5 RBM45
ATPAF2 FAM117A LOC102166678 STK35 DCAF15 CCDC25 MTX1 PITHD1 SLC23A1 ABHD14A NOM1 NFU1 GALM POMT1 STYX MGAT2 ARHGAP31 RAB31 LRRC40 LOC100738642 POLR3GL GALNT2 ARHGAP18 ZFTRAF1 MED16
LANCL1 AIDA SIRT1 ARAP2 ORAI3 RIN2 GNPNAT1 MBOAT1 DRAM2 LOC100514009 LOC100739087 RFX1 OTUD6B SBNO2 TAF2 RAB18 TTC33 ADAMTS10 TM4SF1 KLHL5 MASTL RAB3GAP2 CLCC1 CHPT1 CHMP5
NDUFS1 E2F8 AAGAB CEP44 TUBGCP5 NDUFAF7 VPS11 ULK2 CROT GNAZ KLHL7 BMS1 CHD1L ZNRF2 ACAT2 MARCHF6 SBNO1 HELZ CHD6 SLX9 GATD1 VPS29 THAP7 RNF144A RAB27A
ALOX5AP RBFA TNRC6C NDUFV1 ARL10 MAP3K2 LOC100624152 GABPA ZNF239 MAP3K5 CENPF MRPL55 RAD52 PPME1 CASP1 DEFB1 RNF19A LRCH1 IL17RC WWTR1 MYO9A CEP350 CHST11 AP4B1 GORASP1
EGFL8 LRCH3 KCTD9 SCIN STN1 TIMM44 PSTPIP1 TAF12 OXSM TOMM40 SH2D2A CISH RPS6KB1 NCOA6 TRMT13 ARSB SUMF1 TTC22 NUDT4 TSNAX AP1G1 TWNK KLF12 C17orf80 ATP8B2
CCNK RBBP9 PIM1 NOCT SLC7A8 PPP1R10 TBC1D2B RELA MLLT1 GOT1 TPMT INTS4 CDPF1 NFATC2IP CDCA7L FBXO48 NFATC1 CUX1 ACP6 PKIG MBD6 BACE2 MGRN1 MYNN CHST10
HES1 LOC641352 NR2C2AP CENPA DESI2 ASXL2 CDC23 ZNF287 ZDHHC18 EEIG2 DLAT MRPS9 TMEM255B LOC100620521 FIGNL1 SLC38A9 UBXN2B IQGAP2 ZER1 RAD51 PCOLCE NCBP1 ARMC1 ZNF710 NFX1
GLTP LRIG2 AP2A2 ALDH4A1 SLC39A1 RINT1 AGT AKT3 CNR2 WDR7 RNF135 TMED4 IMMP1L ZNF300 PHAX PAXBP1 SEMA4A PHF1 VARS2 PHF20L1 PTPN9 GTF3C6 MPLKIP KANSL1 FADS1
FBXW4 HSD11B1 RAD54L2 CPSF3 EDEM1 ADAM15 VMA22 NECTIN3 CDADC1 C2CD2 B4GALT5 PIAS1 SMARCAD1 DEDD XTBD1 VCPIP1 PLEKHA1 C15orf41 CWC27 VPS37C TDP1 METTL21A HYAL3 MCTP2 NIPBL
IFRD2 TPST2 DVL1 BCL11B F1SDC8_PIG FBXO8 BAZ2B NXN SSH1 ATG13 TMEM131L AP2A1 ZBTB7B GALK1 FAF2 TAF5 UBE2B CEP63 OMA1 VCL TSPAN9 POMGNT1 RAB11FIP2 MYO1E ANKRA2
ZP3 TRAF3IP3 MMRN1 CSF1R TRAPPC6B LIN9 SDE2 YEATS2 PSMG2 DCTD DNAJC3 PIAS2 SRPRB AVEN DMAP1 ITGA6 KTI12 EXOSC6 CREB3L2 TRAPPC13 FNDC3A FBXO7 TOMM40L RNF20 NUP153
HMGXB4 MT-2B HIPK1 FBXL4 FADD FHIP2A CCS ABRAXAS1 RAB40B TSFM ACTR8 CLK3 GEMIN6 STX18 CSGALNACT2 SLC25A44 PARP11 CCR4 ARMC7 TUT1 SHLD2 SMOC1 GNPTG CDKN2AIP TAF6L
SLC35F2 CD14 DCAF4 KANSL3 FAAP24 SENP1 FXYD6 GSK3B IARS1 FAM13C C1orf112 RANGAP1 ELOVL1 GRK5 TNFSF12 HMGCR RFLNB CDK5RAP3 UQCC1 C1orf54 PTHLH R3HDM1 FAM222B USP19 AK2
DAB2 SHARPIN KDM4A MRPL36 SPATS2L LONP1 WDCP AHSA2 URM1 ANKRD27 MON2 MTF1 MTMR2 CEBPZOS ESS2 PUM3 PLEKHO2 PCNX4 TBCE PALMD RND3 ARHGAP27 PCNX3 ZNF598 OTULINL
HACD3 NREP ELOF1 HAUS5 CCL17 RMND5A ARHGEF7 ZNF276 HSDL1 PSMD9 ST14 MOCS3 SEC24B BCL3 FIBP CREB3L1 TAF4 I3LAQ5_PIG HOXA5 POLR3C VPS36 CLIC4 TRAPPC2L GTF2H3 RNF103
NANS AGO1 SLC27A3 CDA BCL2L14 PIP4P1 LYST PIGU LARS1 PELO KIF18B ECH1 GOLM1 COPZ2 CNOT10 MORN4 RNH1 RHNO1 GPCPD1 ZMYM5 EMG1 ABHD4 CIC CRTAP TCOF1
ENTPD4 EMSY TBC1D9 ACSS3 GNA15 STARD3NL PSMA4 C6orf89 NNT DPM2 TARS2 SLC12A4 VPS52 PYGM LYSMD2 DNAJC17 RTCA MYO1C SNX17 GOLT1B CDC26 OSBPL11 ALG1 POLB EGLN2
UBE4A CRTC2 TBC1D5 ADGRG1 POP4 ACY1 SKA1 COA4 VPS37A SHCBP1 MCM10 SCLY TRIP10 VAV3 DTNB DDX39A TMEM134 FXYD7 SOCS7 DUSP10 ALDH1L2 TGFBI GORAB NR2C1 SMYD3
PELI3 SDHC CADM1 SMG8 ACSL1 CEP68 GPR19 PCSK7 TXNDC11 NFYB MAN2A1 GADD45G AASDH TBC1D10A IL2RA METTL1 SREK1IP1 EI24 ZWILCH MAP4K2 MED13 UBR4 OXNAD1 MMD MCM2
PRAM1 TOMM70 NR2F2 HEBP1 SDF2 C9orf72 GCC2 ALG12 RPP21 LZTFL1 RAPGEF6 REEP4 PCGF3 DDRGK1 CDYL DLGAP5 FHOD1 TNFSF13B TAMM41 TSC22D1 ZMIZ2 G0S2 NCAPG2 TMCO6 ANPEP
SASS6 PODXL ATF3 LOC100512926 ANKRD37 CMTR1 APOBR SLPI SGPP1 LTA4H ANKRD40 PWWP3A MMS19 MOB1B CRTAM MED1 APBB2 MXD3 CIAO3 REEP3 IFT20 C12orf10 SUPT7L LOC100621389-5 RABGGTA
SECISBP2L BUB1B PLXND1 STOML1 ECSIT TAF11 SGSM3 NEU1 NDST2 HGSNAT ZNF622 BBS4 CBLB DYNC1I2 DUSP4 SYMPK IFT80 ZNF614 CPD AKTIP TAF1 FBXL5 NGLY1 TRMT10C CCDC51
METTL4 MPV17L2 CCN2 SDAD1 LIFR R3HDM4 RAB33B GPAT4 OGFRL1 TCF3 CASS4 WDR4 MTIF2 FAM174A IMMP2L BAG5 GMFB TRMT1L PPAN PNP KAT14 NUP205 UACA LOC100152536 RNF145
FBXO31 ELP4 ARHGAP11A SNRNP48 PACC1 MTRF1L PDK4 KIF21B LZIC MRRF SPIC NSUN4 NMI LOC106510645 CEP170 AARS2 A0A5G2QNQ5_PIG KIAA1217 HSF2 VRK2 CFH ATG4D SCO1 PATL1 ATP6V0A2
TMTC3 SYNJ2BP FBLN2 FZR1 SLC25A25 RFTN2 PAAF1 NME3 TIGAR SELENOT MTERF3 TSTD1 RBM48 TMED8 CCDC85B PCID2 EPS15L1 UPF2 NUDT19 MRPL52 MZT1 ADORA2B ACTR3B GZMK ADPRM
PITPNM3 TBC1D20 IL4I1 NFKBIL1 NFAT5 LRRC3B TASOR ZDHHC5 PHKG2 ITPRIP EP300 AP1AR SLC7A1 CYBRD1 C9orf40 EGR1 GJA1 NUS1 AKAP8 NDC1 CDK5 BCKDHB INMT GRHPR ORC5
EXOSC1 TSPAN31 SMDT1 NDUFA11 ZNF524 FHIP1B FOXO3 NRIP1 SFRP1 ACSS1 CCL3L1 TENT2 DOCK4 P2RX4 CENPH IFT38 TMEM160 WDR91 PRPF4 RRAD GALNT6 ADAM10 BORCS6 PTPMT1 MRPS5

Genes annotated directly: confidence 0, FAANG (1946):
DGAT1, TMEM37, CRYM, MINPP1, ZSCAN20, TMCC2, LOC102166225, SCLT1, POU2AF3, FKBP10, BCL6B, DUSP23, YME1L1, LOC100627632, STRIP2, RBFOX2, COL5A3, TBXAS1, ITGB3, HOOK2, YPEL1, ATXN1L, MAP4K3, MICAL3, ZNF518B,
ADAM28, ENTREP3, NEK3, ACOT6, DHRS13, RTN4IP1, DST, ST6GALNAC3, ADGRL1, CA13, KLF15, KCNT1, LOC100517161, KIAA1755, TRAV36DV7, IL5, GNAT1, TMEM178A, RBM24, TMEM52, CES3, TAS1R1, TTC7A, BRIP1, FZD6,
CA8, ZCWPW1, APEH, DLG4, ARHGEF17, OR51E1, HRH2, TSPEAR, OLFML2B, PTRH1, CFAP410, ZSCAN4, SAMTOR, ZNF704, OSR1, SEMA6C, ZC3HAV1L, PEMT, LRP6, TTLL4, RHOD, NIPAL4, FYRD1, METAP1D, DCLRE1B,
LPIN3, CABLES1, PRDM15, SFXN3, EXOG, TRMT10C-2, TRIP6, FAM81A, TMTC2, ADCY6, AFG2B, LRRC75A, FGFR3, CCDC162P, KIAA1328, PIK3R6, NUP37, AGBL5, ENC1, I3LEF0_PIG, EHHADH, ZNF827, COL23A1, CAMKMT, PSTK,
SHTN1, LZTS3, B4GALNT1, GZMB, COL13A1, TMEM201, UBN2, AP3M2, FER, NEMP2, TSKU, TMEM167B, SLC25A19, FAM20C, PCDH12, TYW5, POP1, CHST1, SLC12A7, EVA1A, FHL2, UGT8, GON4L, CSTF2T, MOCS1,
CARF, MTHFD1L, F13A1, MFHAS1, SERINC4, DCAF17, ARHGEF10L, PTPRG, GPM6A, CSF1, PHLDB2, CFAP126, RHOU, LOC100621389-4, TM7SF2, BMP10, NCKIPSD, HES4, AP1S3, CEP57L1, PMPCB, DISC1, LOC100622710, RIGI, GASK1A,
SHE, AFG1L, CEBPB, CARMIL1, ACAD10, ATP6AP1L, A0A287AI00_PIG, PTK2, DCLRE1A, ANK3, POMC, TMEM25, ELOVL6, FLRT2, TMEM102, MUC1, GULP1, DENND11, EGFR, TMTC1, ACER2, LY49, PDE7B, INSR, FIBIN,
FRMD3, LAX1, ZNF613, ABL2, GANC, ADCY3, A0A286ZTM7_PIG, PCSK6, GRAMD4, POLR3G, SH3BGR, VSIG10, RUNX1T1, TOM1L1, PARD6B, TMEM192, TRIM2, GSTCD, PLEKHG5, PALS1, PRDM11, DCBLD1, MCF2L, PLPP5, ANKRD16,
DENND2B, BLTP3A, PPP1R26, DPT, TAOK1, PAQR3, EPHX3, TMEM107, DMAC2L, HYAL1, MMP23, NKAPL, IL10, OSBPL10, SPNS3, KREMEN1, HACD4, ENHO, PLCE1, KIRREL1, MFSD8, IPO13, TMEM177, E2F7, MYH3,
DKK1, TTBK2, TMEM186, ABT1, SLC60A2, SLN, IGF2, F2RL2, SEMA6D, QPCTL, MR1, CACNB4, GKAP1, SAMD4A, PCDH1, IGFALS, COMMD6, ZDHHC14, PKP4, GET4, BMPR1A, PDP1, THNSL1, SLC25A33, SPAG8,
PLD1, PPFIBP2, SNAP91, AGRN, WDR86, NPC1, COMTD1, VENTX, EMC9, PASK, FAM209B, CIDEB, TYSND1, ARHGAP22, AKAP3, SLC36A1, MSANTD3-TMEFF1, PURG, MAST2, ZMAT5, BRAT1, SPHK2, DOLK, WDR17, NUDCD1,
PRRT2, LAMC2, REPIN1, SLC16A14, RPS6KA2, FRZB, TMEM158, BAIAP2L1, HFM1, MON1A, YDJC, ZNF786, SNCAIP, OLR1, ENPP3, KCNC3, NR4A2, NOS2, PARP4, CCR2, MED23, HDHD2, SCARA3, FMNL2, HSPB6,
SALL2, SIGLEC5, CAND1, NTRK2, GK5, PTCD1, IFFO2, MMP25, B3GALT6, A0A5G2QH11_PIG, TEAD1, DYRK1A, ZMAT3, ZNF79, HOXB4, LOC100624806, SP7, LOC100511937, GATB, LOC100154127, PELI2, GCC1, TLR9, FOLH1B, COL19A1,
IRAK3, SIAH2, EVA1C, HEXD, NME7, LDLRAD3, MMP12, PRKD1, CRIP3, GRHL3, CAD, DRC8, B3GALT4, SLC16A10, RBBP8, RRAGD, SDF2L1, PDSS1, TULP3, GCDH, LOC100157017, HIPK2, FBP1, CD276, LOC100515534,
TEAD3, SESTD1, F1RWE6_PIG, SRGAP1, PKD1, LOC100738134, CEP170B, UNC13B, PRRT1, BTNL9, TCF7L2, ANKS3, CGRRF1, C9, C16orf70, GPR180, EFEMP2, C5AR2, RAB11FIP4, NTNG2, ID3, ENAH, CNRIP1, DENND1A, EEF1AKMT3,
PCGF5, HEBP2, ZNF467, GPR160, PANK1, TBKBP1, SUN1, CCDC86, MMACHC, CCR9, UPP1, SLC19A2, KIAA1671, CEP192, LOC100624226, ETV7, RGS12, EXOC3L2, PAQR6, PLA2G2F, PFAS, FBF1, A0A287A4T4_PIG, I3LN83_PIG, GNA14,
FAM8A1, AOC1, OR6N2, ST8SIA1, SH3RF2, ZFAND1, NCOA2, CACNB1, ZNF484, ZNF23, ALG8, ZNF570, XYLB, HGH1, A0A5G2QED1_PIG, ZNF114, CD300LG, C1GALT1, ASB7, SMAD9, LOC397380, FZD10, CYB5D2, CARS2, RPL31,
REEP1, ATP6V1E2, DUSP19, TRH, LGI4, RAD51C, ZNF135, EXOSC3, TUFT1, FAXDC2, SMARCD3, SMOX, UBTD2, GCNT3, PRSS16, ZNF462, MYPOP, KLHL41, SERAC1, CIART, MORN2, DEPDC1B, DAB2IP, HOXC6, TP53INP2,
H2AC21, RNASE1, UGCG, PRRX1, TUBE1, NAV1, TNFSF9, ACSM5, GSS, ROM1, FKBP7, ANKRD24, PPP1R1B, KDM6B, ITGBL1, PLCL1, LMO3, SCAMP5, ZFPM2, PELI1, TMEM44, GIMAP2, PFKFB4, SNAP47, GPC1,
PRDM10, PGAP3, SERPINA3-2, KIF7, SOX5, RAB7B, IL17REL, TMTC4, PACRGL, CAMK1G, PDE9A, USHBP1, ZNF582, MCTP1, MNMIP1, SLC35G1, HTR7, ITPA, PRRX2, CASP10, WSCD1, RASSF4, METTL22, USP44, ELMOD2,
KPNA5, RASAL1, MEAK7, SH3PXD2A, EXD3, AGL, ASB2, RAPGEF3, ACKR2, CTNNA2, FNTB, IGF1R, KLHL14, NOTCH4, ANO9, FASLG, PCCA, VSTM4, MTHFSD, LHX6, TTLL3, CAPN5, DACT3, CLIC5, CFAP91,
SLC2A11, CAMKK1, ZNF583, LOC100522787, ZBTB40, HDHD5, PLPP6, PHLDA1, C7orf25, RAPGEF4, BMP6, MRPL51, APBA1, ICA1, LOC100626604, VASN, CFAP96, CACNB3, STX3, PRKN, SLC16A3, NICOL1, SPATA6, ZNF662, DLL4,
GNB1L, FARP2, RWDD2A, FRMD4A, A0A287B522_PIG, FBXO40, LUZP1, CPT1B, KLHL26, MITF, CDK5R1, LIPG, RAB39A, OTUD7B, IL17RD, MCM9, BBC3, PDE1C, VPS50, UHRF2, GIPC2, VXN, CCDC9B, ZNF629, PDGFB,
HRH1, DDIAS, FN3K, OVGP1, TGS1, DGKE, TMEM237, REEP2, NMRK2, IREB2, CEND1, ALG6, RET, PRR15, ELP6, CCDC102A, ACVR1B, SMC2, SERINC2, LOC100512181, MTCL2, LOC100154179, ALDH1B1, ADAMTS4, GTF2IRD1,
NBEA, SIMC1, SDHAF3, HOXD10, DSPP, LRRC4C, RC3H2, CYP2R1, GLT8D2, STBD1, TNFSF8, PRIMPOL, NKAIN1, PIP4K2C, TFB2M, ZSCAN2, NRAP, A0A5G2R3Y0_PIG, CLVS1, TTR, ANGEL1, VPS9D1, ARHGAP42, TERT, SLC16A5,
SLC35D1, TBX18, AJUBA, LOC100524679, CYP27A1, SHOX2, KCNMB1, RIC3, URGCP, CERS6, CLSTN3, CLDN4, MYO6, ZNF521, F1S6S2_PIG, SCUBE1, OLFM1, GAS2L3, THSD1, PHLDB3, HOXC4, FGF10, ZNF565, ZBTB37, DNAJB5,
P3H4, SLAMF9, NPHP1, LOC100739561, GRB7, CLIP3, ZFP14, P3H3, CCP110, TTC28, HBEGF, PI16, BMP1, ARSG, RORC, NUDT14, TECPR2, HOXD9, PCSK2, IFT22, PLXDC1, C1QTNF2, LOC100521069, DYNC2H1, HPS5,
USP45, LOC100626731, CEBPE, CCDC18, ZNF133, KCNIP1, TMEM143, PSP-I, CEP43, NRARP, RHBDL1, LOC106504195, AGER, CECR2, DSTYK, RASL11B, AP5S1, TP53BP2, SYT3, XRCC3, ZNF382, SGCD, GLDC, CDHR4, MICAL2,
ZGRF1, TM4SF18, GAPT, WDR25, GPR4, ODAD1, CDH1, SGCE, SNAI2, EEF2KMT, ARHGEF15, GFM2, RALGPS1, LOXL2, LENG9, STXBP5, SYDE1, KIFC3, VWA5A, SMO, DNAAF5, WDR97, ALG11, LARGE2, PNMA2,
DTL, TXNDC16, SFXN4, STOX2, DAGLA, TTC16, NPHP3, CIDEA, ZNF502, CATSPER2, FNBP1L, POLR3H, LVRN, TCTN3, IPPK, TBC1D12, SFMBT1, SULF1, PIGL, ENGASE, AIFM2, ACP4, C3orf67, MYL4, DACT1,
CHN2, KLF16, NFKB1, MAD2L2, ISCA1, GJC1, JMY, TOR1AIP2, PLXNA1, USP40, SIK2, FA2H, EMID1, IL12RB2, ZNF569, KCNAB1, SLC39A11, ART4, STK4, CCDC15, TNXB, HOXB2, PM20D1, CAPN3, TNK1,
NEO1, LAMA2-2, SPRED1, RAB42, TTC8, XRCC2, WDR19, TBC1D22B, PDGFA, ARHGAP32, ARSK, MB21D2, TLL1, MIPOL1, LOC100625711, HARBI1, PARVB, ATP6V1G2, IRAK1BP1, GHDC, TET1, KANSL1L, SYCE2, ANKRD28, DUSP15,
MARCHF3, TLR5, LOC100620992, IFT122, MAPK4, CD180, ZNF362, IL18RAP, ZKSCAN1-2, CBFA2T2, ZNF516, SORT1, PIF1, ZSWIM9, CPSF4, TRIM23, VPS13C, MIPEP, MAPK8IP3, CC2D2A, TEP1, PHOSPHO2, DIAPH3, TMEM86B, PFKFB2,
CLEC11A, CPNE8, CYB561D1, SORD, DDR1, TUBB2B, BBS12, CDK10, RBP4, A0A287AP59_PIG, SYNE2, TGFB3, LPP, BRI3BP, WHRN, ARL6, MINDY2, PPIF, PDZRN3, ZNF641, BDH1, CKM, NEIL2, TSLIG3C, FAM221B,
CEP19, IRS1, KCNS3, NOP9, FST, GARIN5A, I3LDA9_PIG, MECOM, USP53, FAM131A, SLC35E2, CADPS2, FAM234A, DDO, MYL2, PLXNA2, DHCR7, CCDC191, NADSYN1, CAMK2N1, IGFBP6, CHIA, STX6, BMERB1, IL15,
C4orf46, CLYBL, FBN1, TNNC2, CPT1C, CCM2L, IKBIP, ITGA3, ZDHHC8, HEY2, EDN3, CUL7, A0A287A9U6_PIG, LOC100524022, HOXA7, F1RHI4_PIG, MICU3, COL16A1, SMIM13, ALOX5, HHIPL2, ID4, SNX21, HOGA1, N4BP3,
LOC100623639, PTGFRN, ADAMTSL4, TMEM68, VWA8, GCNT4, MAP3K20, HIP1, FBXL7, FGF1, NBEAL1, CHST8, PAMR1, ZNF503, MBLAC2, PLA1A, ANKRD50, A0A5G2QIM0_PIG, TP53BP1, TRIOBP, SDS, ZFR2, KLHL8, MAPK8IP1, FGFBP1,
LSM11, ZNF862, SOCS6, SLC19A1, P2RY12, HEPACAM2, MBOAT2, CRTC1, ANGPTL1, MAP3K9, NOVA1, A0A287AAB9_PIG, GPR68, PLA2G6, ZNF713, ASAP3, A0A287A0S5_PIG, ZNF142, HMCN2, BTBD3, FHL5, TRIM3, AIMP2, USP18, SLC45A3,
P2RY11, E2F6, MAMDC2, HS1BP3, ALKBH7, HOXB8, BAG2, FBXO6, DYSF, ZBTB6, PAK4, ADSS1, LOC102164547, CORO2B, IKZF4, RSAD1, XPNPEP3, CELSR1, IL22RA2, RCVRN, ATOH8, NT5DC3, KCNMB3, PRR16, ZFAND4,
LOC100156062, URB2, TNFSF13, SEC61A1, DZIP1, ZCCHC14, SGTB, ABCC9, AP4S1, P2RY13, PIK3CB, LOC100522569, ARHGAP26, FLVCR2, MAP1S, TMEM63A, RBPMS2, CILP, SETD9, DNAJA4, ZNF438, CNTFR, PGBD1, ZBED8L, DNA2,
DNASE1, TUBA8, EDN1, EBPL, DNAL1, ZNF35, DRC2, TRMU, PPP1R13L, CCDC122, PRDM1, DISP1, LRSAM1, STEAP4, OCIAD2, GCK, PRR5L, CERCAM, NAV2, RHBDL2, AVPI1, MPZL3, CDON, DCP1B, SEPTIN3,
CIB2, TNNT1, ADAP1, DOCK5, TNF, MTUS1, FKBP1B, P2RY6, PIMREG, MICALL2, BCL2L15, DIABLO, ANKRD22, LSM14B, ZNF461, I3LCT9_PIG, SERPINB10, ABCA5, TDRD12, BRF2, PAX6, AUNIP, CENPV, ANKRD33B, HHIPL1

Term: lymph node
Any of the rounded masses of lymphoid tissue that are surrounded by a capsule of connective tissue, are distributed along the lymphatic vessels, and contain numerous lymphocytes which filter the flow of lymph.
Identifier: BTO:0000784
Parent terms: is a lymphoid tissue; is a endocrine gland; part of immune system
Child terms with annotated genes: mesenteric lymph node (8558)
